Kinase: UHMK1 (U2AF homology motif kinase 1)
Species: Homo sapiens
Database: KEA3, HIPPIE library
Content: binding partners from HIPPIE

Interacting proteins (5):
SF1 EDEM2 AMD1P2 ABL1 ELAVL1
